Organism: Homo sapiens
Source: TargetScan Human 7.2
Method: predicted from conserved seed matches in 3' UTRs; 8mer sites are usually the strongest, then 7mer-m8 and 7mer-A1

Predicted targets whose best site is 7mer-a1 (64):
- IL2RA (interleukin 2 receptor subunit alpha)
- NKRF (NFKB repressing factor)
- AK1 (adenylate kinase 1)
- C1orf21 (chromosome 1 open reading frame 21)
- PLLP (plasmolipin)
- ZBTB20 (zinc finger and BTB domain containing 20)
- PTBP2 (polypyrimidine tract binding protein 2)
- B3GAT2 (beta-1,3-glucuronyltransferase 2)
- TMEM242 (transmembrane protein 242)
- IPO7 (importin 7)
- WASL (WASP like actin nucleation promoting factor)
- SOX11 (SRY-box transcription factor 11)
- PTGR3 (prostaglandin reductase 3)
- ZBTB10 (zinc finger and BTB domain containing 10)
- ZDHHC3 (zDHHC palmitoyltransferase 3)
- NCKAP1 (NCK associated protein 1)
- THRB (thyroid hormone receptor beta)
- ZFP91 (ZFP91 zinc finger protein, atypical E3 ubiquitin ligase)
- GAS2 (growth arrest specific 2)
- PIK3R5 (phosphoinositide-3-kinase regulatory subunit 5)
- EIF4E (eukaryotic translation initiation factor 4E)
- CCDC6 (coiled-coil domain containing 6)
- SOCS3 (suppressor of cytokine signaling 3)
- RXRA (retinoid X receptor alpha)
- CNOT2 (CCR4-NOT transcription complex subunit 2)
- CSGALNACT2 (chondroitin sulfate N-acetylgalactosaminyltransferase 2)
- EIF4G3 (eukaryotic translation initiation factor 4 gamma 3)
- MXI1 (MAX interactor 1, dimerization protein)
- RPRD2 (regulation of nuclear pre-mRNA domain containing 2)
- ATXN7 (ataxin 7)
- TNRC6A (trinucleotide repeat containing adaptor 6A)
- QSER1 (glutamine and serine rich 1)
- COX20 (cytochrome c oxidase assembly factor COX20)
- KCNRG (potassium channel regulator)
- FAM222B (family with sequence similarity 222 member B)
- FAM110B (family with sequence similarity 110 member B)
- ERBB4 (erb-b2 receptor tyrosine kinase 4)
- ZIC5 (Zic family zinc finger 5)
- RAB43 (RAB43, member RAS oncogene family)
- IPPK (inositol-pentakisphosphate 2-kinase)
- POMGNT1 (protein O-linked mannose N-acetylglucosaminyltransferase 1 (beta 1,2-))
- UBL3 (ubiquitin like 3)
- FNBP1L (formin binding protein 1 like)
- VPS13B (vacuolar protein sorting 13 homolog B)
- SESN3 (sestrin 3)
- PCDH10 (protocadherin 10)
- ZFP36L2 (ZFP36 like 2 zinc finger CCCH-type)
- ISY1-RAB43 (ISY1-RAB43 readthrough)
- MTMR12 (myotubularin related protein 12)
- ZFR (zinc finger RNA binding protein)
- TAOK1 (TAO kinase 1)
- DCP1A (decapping mRNA 1A)
- DHX40 (DEAH-box helicase 40)
- CLCN6 (Cl-/H+ antiporter 6)
- ZMYM2 (zinc finger MYM-type containing 2)
- DSTYK (dual serine/threonine and tyrosine protein kinase)
- CEP72 (centrosomal protein 72)
- AZIN1 (antizyme inhibitor 1)
- GXYLT1 (glucoside xylosyltransferase 1)
- KLF7 (KLF transcription factor 7)
- LUZP2 (leucine zipper protein 2)
- HCN1 (hyperpolarization activated cyclic nucleotide gated potassium channel 1)
- PPP3CA (protein phosphatase 3 catalytic subunit alpha)
- NSUN3 (NOP2/Sun RNA methyltransferase 3)

Predicted targets whose best site is 7mer-m8 (519):
KLHL15, ZNF597, MTUS1, TIPARP, PSEN1, ELK4, RPS6KA4, COX7B, ACTN4, UNK, UBE2B, PHC3, USP12, HECW2, ITGA9, FNDC3A, ATP2B4, INTS6, NFRKB, IER3IP1, SYNC, ZNF367, ARF1, STXBP1, TARDBP,
PRDM16, AHSA2P, FOXN4, USP24, KIAA0513, GGCX, GINS2, MRS2, VLDLR, FMNL3, ZRANB1, WDR37, LEFTY1, FGF10, LMO7, CDKN1B, FAT3, SNX9, RNF24, TMTC3, PURB, STK17B, EXT1, ARHGEF9, NPTX1,
CASTOR2, C19orf48P, RBM24, LCOR, RUBCN, INHBA, TET3, ONECUT1, SCIMP, ZFPM2, FBXW11, BAG2, DERL2, GLIS3, NHSL3, CBL, RBL1, KLHL18, ZNF462, CLIP4, HCFC2, HS2ST1, FRMD4B, LETMD1, SYAP1,
NR2C1, RNF38, ZNFX1, PTPRD, EXPH5, TBC1D20, GUCY1A1, MBNL1, C2orf69, RAB11A, CREB3L2, ATXN1, NEK9, GALNT3, TFAP4, TNS1, PPARD, PAN3, PEX5L, CADM2, ZNF473, ARMC8, HIF1AN, PRDM10, ATF6B,
CLSPN, LHX6, UBE2N, SNX17, SERTAD4, MKRN1, SYNRG, DCUN1D5, ZBTB7A, RASSF2, RBFOX2, EIF2S3, ACVR1C, MMP24, JPT1, CC2D1A, XYLT1, LARP1B, ZBTB11, MDGA2, LINC01620, MACROH2A1, CREBRF, TMEM87A, UHMK1,
QNG1, VSX1, PTPRT, ARHGAP30, CHMP3, SPRY4, TENT5C, SAR1B, SLC24A3, STOX2, TTF2, POLK, CTD-2054N24.2, ROCK2, SNAPIN, ARHGAP26, ATP2B2, ADAMTS18, TNRC6B, SLC33A1, UBN2, DDX3X, AMER2, RASAL2, PDE3A,
TRAPPC14, CCND1, SMARCC2, GINM1, MFN2, SLC9A7, PLCB1, IQSEC2, RABEP1, AGO3, TUBG1, SPOPL, SLC17A7, AC022784.3, PDHX, DST, RGL1, ZNF2, FAM177A1, PGBD5, CLOCK, GMEB1, LYRM2, LEFTY2, ENSG00000255835,
JAZF1, LYPD6, USP53, MNT, KCTD16, MSANTD4, MBD2, RSF1, CDC25A, HSPE1-MOB4, DDX17, STK16, SMTNL2, ISM2, YOD1, APBB2, GDF11, TAB3, NETO1, CENPF, SLC9A2, IFFO1, CAMSAP2, LMBR1L, RPS6KA6,
DLL4, RDX, VASH2, ANO6, KIF3B, LAMP5, SLC6A9, RB1CC1, RBMS2, EZH1, GPR37, FAXC, IL1RAPL1, CDH2, USP46, PCGF5, PAK3, BRWD1, SASS6, ABR, HOOK3, ASF1A, IGDCC3, UBE2Q2, HNRNPA2B1,
WFS1, SP9, LGR4, NCOA3, TNRC18, PCBD1, COL5A3, VGLL3, ODF2L, UBR3, AGPS, EIF2S1, CDC25B, LYSMD3, ANKRD50, DLD, SELENOI, PRDM8, KCNK10, FBXO30, SLC39A11, AGFG2, SHF, CRTC2, WDR26,
ZNF804A, KIRREL1, FAM117B, NHLRC3, ARHGEF3, GDE1, SAMD12, RGMB, RIMKLA, HCN4, TET1, FAM13C, DNAJA2, PSMB5, MEX3A, KIF26B, SLITRK3, MYO1D, AC002451.1, RNF6, TGFBRAP1, BACH2, ARHGEF17, ST13, DRGX,
PPARGC1B, ZNF292, PDCD4, RXRB, ACBD5, AQP2, MARK1, SNX12, ANKRD12, USP42, ITFG1, RNF144A, TET2, PTPN4, CACNG3, IRF2, SNX21, SNX8, UNKL, MKNK2, TNFAIP1, CDCA7, PDK3, SOCS5, TOX,
FGD4, RNF103-CHMP3, TRIM44, BRI3, PPP6C, NOVA1, UBASH3B, CROT, OPCML, RSBN1L, CUX2, WDFY2, ANKRD52, NOTUM, STARD4, MECP2, COLEC12, UPF3A, UBXN1, RGMA, FRRS1L, ARL4C, TRPS1, KPNA1, EMX2,
TNRC6C, CELF2, ZNF800, STRIP2, CMTM4, ZDHHC8, OSTM1, KDM1B, SLC16A9, SOX9, UBXN10, CYB561D1, GNS, APTX, CXCL14, CD226, SOX6, EDNRB, RC3H1, TSEN34, ST3GAL5, MAPK1, NECTIN1, STX11, CLIC4,
ELOVL6, MYRF, GREB1, RBFOX1, ZMYND11, RBPJ, ATXN3, GALNT7, PBX3, ZBTB43, KMT5C, CNKSR3, CREB5, BMPR2, PIP4K2A, SOWAHC, ZBTB41, ASF1B, KMT2A, KLF10, TEX261, ESR1, IKZF2, NSD1, ACSBG1,
LRRC40, SYT14, SNTB2, ARSJ, JAK1, HS3ST4, RAPGEFL1, PCDH7, ATP7A, RAB10, IRF9, FMC1-LUC7L2, EPX, APP, AP3M1, ZBTB44, TSHZ3, LRP8, NPM1, TOGARAM1, MTMR3, RRAGD, WIPF2, SYTL4, PTPMT1,
ZNF436, ZNF618, IGF2BP1, FSD1L, LRMDA, DYNC1LI2, EPAS1, NTN4, FAAP24, HIVEP3, NFE2L1, ABCC5, RPS6KA3, NIP7, GATAD2B, ZBTB47, MFN1, TAF1, TGFBR2, MED12L, PRDM4, ROCK1, DNAJC13, CAMK2N1, KMT2E,
TBCEL, ZNF385A, SIK1, A1CF, MARCHF5, FRMD4A, ARID1B, LIF, PRMT6, MINK1, WNT9B, DENND5B, MBNL3, PLXNA1, TBL1XR1, ALG9, FYCO1, FBXL4, BAZ1A, SS18L1, MEGF9, ABCA1, MYO18A, OBI1, RFX7,
TRIM71, CACUL1, LUC7L2, SLC38A2, FGF16, GAB2, NOL7, AEBP2, ZFP3, NAPEPLD, MIGA1, SLC25A51, METAP1, LAMA3, FGD5, MTF1, MFAP1, DNAJC27, RUNX2, FLI1, JADE2, NDNF, FLT1, CDK14, MAGI1,
PWWP3B, ZFHX3, MOB4, CCND2, RSRC2, ORMDL3, BNC2, FRK, ARID4A, TP73, KDELR2, YTHDF3, MAP3K2, RICTOR, NR2C2, ZFYVE26, ADD1, CXCL8, ARHGAP31, CDH4, PHKA1, UBE2E2, MAP7D2, RAB22A, BICRAL,
ATAD2, ARHGEF7, SLC22A23, PTPN21, EIF5B, TLN1, PKIA, ATP8A1, SOX5, KMT5B, MICALL1, FBXO48, PAK5, MPLKIP, SRSF12, SIRPA, TM4SF1, DDHD1, CYP26B1

Predicted targets whose best site is 8mer (119):
GPR137C, ZBTB26, PRC1, ARF6, GHITM, OCRL, SP1, MRTFB, IFIT1, ASAP2, KIF23, PICALM, NFYA, FAM234B, ZKSCAN1, FAM222A, PLPP3, POU4F1, CCSER2, VXN, ASCC1, NHLRC2, SSX2IP, ZNF148, GJA9,
CDK19, SMC1A, BMP2K, ADAMTSL3, CPD, KCNJ6, MED13, SPRED1, AKT3, NANOS1, EBF2, ASH1L, RALGPS2, KLF4, CD83, PKN2, ZNF207, LRP12, MTFR1L, TMEM74, RAP1A, TMPRSS11F, FAM13B, GRHL2, ANK2,
ADCYAP1, MEF2C, CXXC5, LGI1, LMO3, SPRY3, TOM1L2, KREMEN1, TMEM263, ZBED8, SMARCE1, DAPP1, MYCBP, MCL1, SEPTIN2, ACOT13, NXT2, ITPR3, PDIK1L, CRLS1, ESRRB, KCNJ2, CAMSAP1, WNT5A, CFL2,
TRERF1, GLUL, KLHL28, ZZZ3, INSIG2, NFIA, VAMP3, RARB, CHMP4C, ZNF654, ACER2, LDOC1, OLFM3, EPC1, TMEM260, MBNL2, CERS3, SYNJ2BP, MAML2, POMP, PLXNC1, MUC7, LRP2BP, AAK1, FIGN,
KCNB1, SLCO3A1, OSBPL8, FBN1, IL6ST, TMEM154, ATF2, DLG3, ZDHHC20, DGKB, SMURF2, EFEMP1, PDCD1LG2, ARID4B, MIER1, VANGL2, DNAJC30, FZD10, AVIL

microRNA family: miR-302c-3p.2/520-3p
